Organism: Mus musculus
Source: miEAA, GO Annotations indirect mature

microRNAs (46):
mmu-miR-10a-5p mmu-miR-10b-5p mmu-miR-1187 mmu-miR-1195 mmu-miR-1199-5p mmu-miR-129-1-3p mmu-miR-129-2-3p mmu-miR-146a-5p mmu-miR-146b-5p mmu-miR-297b-3p mmu-miR-298-5p mmu-miR-29a-3p mmu-miR-29b-3p mmu-miR-29c-3p mmu-miR-3064-5p mmu-miR-3082-5p mmu-miR-3085-3p mmu-miR-3089-5p mmu-miR-335-3p mmu-miR-338-3p mmu-miR-339-5p mmu-miR-346-5p mmu-miR-3473c mmu-miR-363-5p mmu-miR-431-5p
mmu-miR-466a-3p mmu-miR-466a-5p mmu-miR-466b-5p mmu-miR-466c-5p mmu-miR-466d-3p mmu-miR-466d-5p mmu-miR-466e-3p mmu-miR-466e-5p mmu-miR-466i-5p mmu-miR-466k mmu-miR-466l-5p mmu-miR-466n-3p mmu-miR-466o-5p mmu-miR-466p-5p mmu-miR-467g mmu-miR-669e-5p mmu-miR-669m-3p mmu-miR-706 mmu-miR-709 mmu-miR-759 mmu-miR-876-5p

microRNA set: 4 iron, 4 sulfur cluster binding (GO:0051539)
